Structure: renal medulla
Species: Mus musculus
Database: Alliance of Genome Resources curated wild-type expression
Identifier: EMAPA:19279
Parent terms: part of metanephros
Child terms with annotated genes: renal medullary interstitium (136); loop of Henle (325); immature loop of Henle (117); medullary collecting duct (236); developing vasculature of renal medulla (2); renal medullary vasculature (59); outer renal medulla (439); inner renal medulla (332); loop of Henle of renal medulla (2); medullary tubule (26); thin ascending limb of medulla (3); renal pyramid (51)
Aspect: anatomical structure

Genes expressed here (615):
- Slc52a3: (TS23, RNA in situ)
- Chst3: (TS28, knock-in reporter)
- Dld (dihydrolipoamide dehydrogenase): (TS26, RNA in situ); (TS28, RNA in situ)
- Hhex: (TS28, RNA in situ); (TS23, RNA in situ)
- Gsr (glutathione reductase): (TS26, RNA in situ)
- Rgs4: (TS28, knock-in reporter)
- Akr1c6: (TS28, RNA in situ)
- Sparc: (TS23, RNA in situ)
- Gpr137b: (TS23, RNA in situ)
- Gpc3: (TS23, RNA in situ)
- Sox7: (TS23, RNA in situ)
- Gsk3b: (TS28, knock-in reporter)
- Acat2: (TS26, RNA in situ)
- Lilrb4a: (TS28, RNA in situ); (TS23, RNA in situ)
- Lix1l: (TS23, RNA in situ)
- Bpnt2: (TS26, knock-in reporter) PMID:18695242
- Tbc1d14: (TS26, RNA in situ)
- Arc: (TS28, RNA in situ); (TS26, RNA in situ)
- Nfil3: (TS28, knock-in reporter) PMID:19995955
- Slc9a8: (TS28, RNA in situ)
- Slc2a2: (TS28, RNA in situ)
- Slc60a2a: (TS28, RNA in situ)
- Mtmr2: (TS28, knock-in reporter)
- AA986860: (TS26, RNA in situ)
- Slc25a3: (TS26, RNA in situ); (TS28, RNA in situ)
- Scnn1b: (TS23, RNA in situ); (TS26, RNA in situ); 1 more
- Id1: (TS23, RNA in situ)
- Mdh2 (malate dehydrogenase 2, NAD (mitochondrial)): (TS28, RNA in situ)
- Celsr2: (TS28, knock-in reporter)
- Rras2: (TS28, immunohistochemistry) PMID:16467383
- Bach2os: (TS23, RNA in situ)
- Gstm2: (TS26, RNA in situ); (TS28, RNA in situ)
- Cdh11: (TS23, RNA in situ); (TS26, RNA in situ); 1 more
- Slc6a9 (solute carrier family 6 (neurotransmitter transporter, glycine), member 9): (TS28, knock-in reporter)
- Trp53bp2: (TS28, RNA in situ)
- Gk (glycerol kinase): (TS23, RNA in situ); (TS28, RNA in situ)
- Hpgd: (TS23, RNA in situ); (TS28, RNA in situ)
- Eda2r: (TS28, immunohistochemistry) PMID:40650197
- Clic6: (TS23, RNA in situ)
- Nr2f2: (TS23, RNA in situ)
- Axl (AXL receptor tyrosine kinase): (TS28, knock-in reporter)
- Ca4: (TS28, RNA in situ); (TS26, RNA in situ)
- Frk: (TS26, RNA in situ); (TS28, RNA in situ)
- Krt7 (keratin 7): (TS28, RNA in situ); (TS26, RNA in situ)
- Krt18: (TS26, RNA in situ); (TS28, RNA in situ)
- Tnc: (TS28, immunohistochemistry) PMID:2440899; (TS27, immunohistochemistry) PMID:2440899
- Cyp4a12a: (TS28, RNA in situ)
- Emilin1: (TS23, RNA in situ); (TS26, RNA in situ)
- Slc6a15: (TS26, RNA in situ); (TS28, RNA in situ)
- Uqcrh: (TS28, RNA in situ)
- Gja1: (TS23, RNA in situ)
- Tmem100: (TS27, RNA in situ)
- Col4a5: (TS23, RNA in situ)
- Aqp4 (aquaporin 4): (TS26, RNA in situ); (TS28, RNA in situ)
- Aqp6: (TS28, RNA in situ)
- Lrp1: (TS23, RNA in situ) PMID:7514554
- Hsd3b5 (hydroxy-delta-5-steroid dehydrogenase, 3 beta- and steroid delta-isomerase 5): (TS26, RNA in situ); (TS28, RNA in situ)
- Slc14a2: (TS28, RNA in situ); (TS26, RNA in situ)
- Ehbp1l1 (EH domain binding protein 1-like 1): (TS23, RNA in situ)
- Hoxa11: (TS23, RNA in situ)
- Epha7 (Eph receptor A7): (TS26, RNA in situ)
- Pim3 (Pim3, proto-oncogene, serine/threonine kinase): (TS25, RNA in situ) PMID:10713710
- Tjp1: (TS26, RNA in situ)
- Pid1: (TS23, RNA in situ)
- Edaradd: (TS23, RNA in situ)
- 8030497I03Rik: (TS28, RNA in situ)
- Nkx3-1: (TS23, RNA in situ)
- Susd2: (TS23, RNA in situ)
- Nfat5: (TS26, RNA in situ)
- Krt23 (keratin 23): (TS26, RNA in situ)
- Sox18: (TS23, RNA in situ)
- Crym: (TS25, RNA in situ); (TS28, RNA in situ); 1 more
- Sdhd: (TS26, RNA in situ)
- Me2: (TS23, RNA in situ)
- Ptn: (TS23, RNA in situ)
- Krt8: (TS26, RNA in situ)
- Zfp7: (TS28, RNA in situ); (TS26, RNA in situ)
- Fggy: (TS26, RNA in situ); (TS28, RNA in situ)
- Tcf21: (TS23, RNA in situ)
- Kcnh5: (TS28, knock-in reporter)
- Capn5: (TS28, knock-in reporter)
- Aldh4a1: (TS26, RNA in situ); (TS28, RNA in situ)
- Tmt1b: (TS28, RNA in situ)
- Unc5cl: (TS23, RNA in situ)
- Slco1a1: (TS28, RNA in situ)
- Ehf: (TS23, RNA in situ)
- Mxi1: (TS23, RNA in situ)
- Ccdc184: (TS23, RNA in situ)
- Slc5a3: (TS28, RNA in situ); (TS26, RNA in situ)
- Kcnk1: (TS26, RNA in situ); (TS28, RNA in situ)
- Peg3: (TS23, RNA in situ)
- Ywhaq: (TS23, RNA in situ)
- Mlxipl: (TS28, RNA in situ)
- Susd3: (TS23, RNA in situ); (TS24, RNA in situ) PMID:15226823
- Rgs5: (TS23, RNA in situ)
- Penk: (TS26, RNA in situ)
- Adgrb2 (adhesion G protein-coupled receptor B2): (TS28, knock-in reporter)
- Slc1a1: (TS28, RNA in situ); (TS26, RNA in situ)
- Ctnnd1 (catenin delta 1): (TS26, RNA in situ)
- Slc16a7: (TS26, RNA in situ); (TS28, RNA in situ)
- Stk39: (TS28, immunohistochemistry) PMID:21907141; (TS28, western) PMID:21907141
- Wnk4: (TS26, RNA in situ); (TS28, RNA in situ)
- Sod1: (TS24, immunohistochemistry) PMID:18716442; (TS25, RNA in situ) PMID:17786570
- Id3 (inhibitor of DNA binding 3): (TS26, RNA in situ); (TS23, RNA in situ); 1 more
- Slc47a1: (TS28, RNA in situ); (TS26, RNA in situ)
- Sorl1 (sortilin-related receptor, LDLR class A repeats-containing): (TS26, RNA in situ); (TS28, RNA in situ)
- Acaa1b: (TS23, RNA in situ)
- Npr3: (TS23, RNA in situ)
- Hras: (TS28, immunohistochemistry) PMID:16467383
- Capg: (TS23, RNA in situ)
- Corin: (TS23, RNA in situ) PMID:10329693
- Pamr1: (TS26, RNA in situ)
- Cdk4: (TS26, RNA in situ); (TS28, RNA in situ)
- Ifit1: (TS26, RNA in situ); (TS28, RNA in situ)
- Gm3134: (TS23, RNA in situ)
- Hoxa10: (TS23, RNA in situ)
- Slc22a13: (TS26, RNA in situ); (TS28, RNA in situ)
- Pla2g2f: (TS28, RNA in situ)
- Ttc36: (TS23, RNA in situ)
- Fgf20: (TS23, RNA in situ)
- Pth1r (parathyroid hormone 1 receptor): (TS23, RNA in situ) PMID:7524627; (TS22, RNA in situ) PMID:7524627
- Atp6v1a: (TS28, western) PMID:11498539
- Ambp: (TS23, RNA in situ)
- Angpt2: (TS23, RNA in situ); (TS27, immunohistochemistry) PMID:18836739
- Cryl1: (TS28, RNA in situ)
- Bdh2: (TS28, RNA in situ)
- Capn7: (TS28, knock-in reporter)
- Prss8: (TS28, RNA in situ); (TS26, RNA in situ)
- Me3: (TS23, RNA in situ); (TS28, RNA in situ)
- Col4a1: (TS26, RNA in situ)
- Dab2: (TS28, RNA in situ); (TS26, RNA in situ)
- Aqp11: (TS28, RNA in situ); (TS26, RNA in situ); 1 more
- Ncam1: (TS27, immunohistochemistry) PMID:3048972
- Casr: (TS28, RNA in situ); (TS26, RNA in situ)
- Ptpro (protein tyrosine phosphatase receptor type O): (TS23, RNA in situ)
- Hoxa13: (TS26, RNA in situ); (TS28, RNA in situ)
- Aldh9a1: (TS26, RNA in situ); (TS28, RNA in situ)
- Tcn2: (TS28, RNA in situ)
- Acaa2: (TS28, RNA in situ); (TS26, RNA in situ)
- Nudt19: (TS26, RNA in situ); (TS28, RNA in situ)
- Anxa13: (TS26, RNA in situ)
- Trmt10c: (TS28, RNA in situ); (TS26, RNA in situ)
- Gclc: (TS26, RNA in situ); (TS28, RNA in situ)
- Col18a1 (collagen, type XVIII, alpha 1): (TS23, RNA in situ); (TS28, RNA in situ)
- Baz2a: (TS23, RNA in situ)
- Grik5 (glutamate receptor, ionotropic, kainate 5 (gamma 2)): (TS28, knock-in reporter)
- Aktip: (TS26, RNA in situ)
- Eps8: (TS28, RNA in situ); (TS26, RNA in situ)
- Prickle2: (TS23, RNA in situ)
- Lats2: (TS28, knock-in reporter)
- Adipor2: (TS28, knock-in reporter)
- Tnnc1: (TS26, RNA in situ)
- Col14a1: (TS23, RNA in situ)
- Pkd2: (TS27, immunohistochemistry) PMID:10409293; (TS28, immunohistochemistry) PMID:10409293
- Ostf1: (TS28, knock-in reporter) PMID:28936620
- Slc26a4: (TS28, western) PMID:16177003
- Calb1: (TS28, immunohistochemistry); (TS25, immunohistochemistry) PMID:30189195; 1 more
- Sim1: (TS26, RNA in situ)
- Mboat1: (TS26, RNA in situ)
- Lig1: (TS26, RNA in situ); (TS28, RNA in situ)
- Cck: (TS28, knock-in reporter)
- Gskip (GSK3B interacting protein): (TS28, western) PMID:26582204; (TS28, RT-PCR) PMID:26582204
- Ntrk2: (TS27, RNA in situ) PMID:8306895
- Slc67a1: (TS28, RNA in situ)
- Snrpa1: (TS28, RNA in situ); (TS26, RNA in situ)
- Slc13a3: (TS26, RNA in situ)
- Csrp1: (TS26, RNA in situ); (TS23, RNA in situ)
- Wt1: (TS23, RNA in situ); (TS27, RNA in situ)
- Sall1: (TS23, RNA in situ)
- Ednra: (TS26, RNA in situ) PMID:21565284
- Nid2: (TS23, RNA in situ)
- Syisl: (TS23, RNA in situ)
- Prkcz: (TS24, RNA in situ) PMID:16931174
- Fgf1: (TS26, RNA in situ)
- Prkci: (TS24, RNA in situ) PMID:16931174; (TS22, RNA in situ) PMID:16931174
- Foxa1: (TS23, RNA in situ)
- Serpina1c: (TS26, RNA in situ); (TS28, RNA in situ)
- Sox9: (TS27, RNA in situ)
- Scin: (TS28, western) PMID:9819354
- Slc43a2: (TS26, RNA in situ)
- Vil1: (TS26, RNA in situ); (TS28, RNA in situ)
- Cdkn1c (cyclin dependent kinase inhibitor 1C): (TS26, RNA in situ)
- Hif1a: (TS23, RNA in situ) PMID:39639083
- Lrp2: (TS28, RNA in situ); (TS23, immunohistochemistry); 1 more
- Kmt2e: (TS23, RNA in situ)
- Slc12a1: (TS28, RNA in situ); (TS24, immunohistochemistry) PMID:39137214; 7 more
- Gsdmc4: (TS23, RNA in situ)
- Ntn4: (TS28, RNA in situ) PMID:10940631
- Chrnb2: (TS26, RNA in situ)
- Por: (TS26, RNA in situ); (TS28, RNA in situ)
- Egr1: (TS23, RNA in situ)
- Col6a1: (TS26, RNA in situ)
- Aldoa: (TS26, RNA in situ); (TS28, RNA in situ)
- Upk3a: (TS23, RNA in situ)
- Ctnnb1: (TS28, RNA in situ)
- Slc32a1: (TS23, RNA in situ)
- Cldn10: (TS28, RNA in situ); (TS26, RNA in situ)
- Spi1: (TS23, RNA in situ)
- Glyctk: (TS28, RNA in situ); (TS23, RNA in situ)
- Gna14: (TS26, RNA in situ)
- Ephb4: (TS24, RNA in situ) PMID:7478528
- Slc39a8: (TS26, RNA in situ)
- Fyn (Fyn proto-oncogene, Src family tyrosine kinase): (TS26, RNA in situ)
- Afm: (TS28, RNA in situ)
- Foxi2: (TS23, RNA in situ)
- Plau: (TS28, RNA in situ); (TS26, RNA in situ)
- Atp1a1: (TS28, western) PMID:16177003
- Mmrn1: (TS28, RNA in situ); (TS23, RNA in situ)
- Gpx6: (TS26, RNA in situ); (TS28, RNA in situ)
- Prdx1: (TS28, RNA in situ); (TS26, RNA in situ)
- Myl9: (TS23, RNA in situ)
- Slc27a2: (TS26, RNA in situ); (TS28, RNA in situ)
- Ube4b: (TS26, RNA in situ); (TS28, RNA in situ)
- Hipk2: (TS26, RNA in situ)
- Hapln1: (TS23, RNA in situ)
- Chst2: (TS26, RNA in situ)
- Pcdh9: (TS28, immunohistochemistry) PMID:40650197
- Grik2: (TS26, RNA in situ)
- Gss: (TS26, RNA in situ); (TS28, RNA in situ)
- C130073F10Rik: (TS28, RNA in situ)
- Sema3c: (TS26, RNA in situ)
- Lmbr1l: (TS28, knock-in reporter)
- Aldh1a2: (TS26, RNA in situ)
- Kcnj1: (TS26, RNA in situ); (TS28, RNA in situ); 1 more
- Scnn1g (sodium channel, nonvoltage-gated 1 gamma): (TS28, RNA in situ); (TS26, RNA in situ)
- Pax2: (TS28, immunohistochemistry) PMID:17082250
- Heyl: (TS23, RNA in situ)
- Cyp7b1: (TS28, RNA in situ)
- Clcnka: (TS26, RNA in situ); (TS28, RNA in situ)
- Id2: (TS23, RNA in situ)
- Olfml3: (TS23, RNA in situ); (TS26, RNA in situ)
- Atp8a1: (TS28, knock-in reporter)
- Dzip1 (DAZ interacting protein 1): (TS23, RNA in situ)
- Ace2: (TS26, RNA in situ)
- Ano1: (TS23, RNA in situ)
- Ca2: (TS28, RNA in situ); (TS26, RNA in situ)
- Mtmr7: (TS23, RNA in situ)
- Ptch1: (TS23, RNA in situ); (TS27, RNA in situ) PMID:12399320; 2 more
- Cpb2: (TS23, RNA in situ)
- Fhod1: (TS26, RNA in situ); (TS28, RNA in situ)
- Fmo2 (flavin containing monooxygenase 2): (TS28, RNA in situ)
- Esrra: (TS28, knock-in reporter); (TS23, RNA in situ)
- Clmn: (TS23, RNA in situ)
- Lef1: (TS26, RNA in situ)
- Slc7a9: (TS28, RNA in situ); (TS26, RNA in situ)
- Aff3: (TS23, RNA in situ)
- Mecom: (TS26, RNA in situ)
- Stard4 (StAR related lipid transfer domain containing 4): (TS23, RNA in situ)
- Col3a1: (TS23, RNA in situ)
- Gsdmc2: (TS23, RNA in situ)
- Slc9a6: (TS28, knock-in reporter)
- Ltbp1: (TS23, RNA in situ)
- Syne4: (TS26, RNA in situ)
- Wnt4: (TS28, RNA in situ); (TS27, RNA in situ); 1 more
- Cldn2: (TS26, RNA in situ)
- Gm2a: (TS28, RNA in situ); (TS26, RNA in situ)
- Eral1: (TS23, RNA in situ)
- Tpcn1: (TS28, RNA in situ) PMID:19557428
- Pde8b: (TS26, RNA in situ); (TS28, RNA in situ)
- Tcirg1: (TS28, western) PMID:11498539
- Adamts16: (TS26, RNA in situ)
- Slc33a1: (TS28, RNA in situ); (TS26, RNA in situ)
- Slco1a6: (TS28, RNA in situ); (TS26, RNA in situ)
- Ppm1l: (TS26, RNA in situ)
- Abr: (TS26, RNA in situ); (TS28, RNA in situ)
- Dusp9: (TS28, knock-in reporter) PMID:16135819
- Slc22a5: (TS28, RNA in situ)
- Atp6v1b1: (TS28, RNA in situ)
- Glud1: (TS26, RNA in situ)
- Ugt1a2: (TS28, RNA in situ); (TS26, RNA in situ)
- Lgals9: (TS28, RNA in situ) PMID:9153289; (TS28, immunohistochemistry) PMID:9153289
- Acox1: (TS28, RNA in situ)
- Slc4a4: (TS26, RNA in situ)
- Slc6a18: (TS28, RNA in situ); (TS26, RNA in situ)
- Prrx1 (paired related homeobox 1): (TS23, RNA in situ)
- Extl3: (TS26, RNA in situ)
- Acvrl1: (TS28, knock-in reporter)
- Cntn6: (TS27, RNA in situ) PMID:39639083; (TS28, RNA in situ) PMID:39639083; 1 more
- Tes: (TS23, RNA in situ)
- Tek: (TS26, immunohistochemistry) PMID:10446940
- Neo1: (TS22, RNA in situ) PMID:9441666
- Mfap2: (TS23, RNA in situ)
- Col23a1: (TS23, RNA in situ)
- Mgp: (TS25, RNA in situ) PMID:7754814; (TS28, RNA in situ)
- Col9a1: (TS23, RNA in situ)
- Erap1: (TS28, knock-in reporter)
- Vill: (TS28, RNA in situ)
- Clcnkb: (TS26, RNA in situ); (TS28, RNA in situ)
- Idh1: (TS26, RNA in situ); (TS28, RNA in situ)
- Wscd1: (TS26, RNA in situ)
- Lama5: (TS26, RNA in situ)
- Cd2ap (CD2-associated protein): (TS28, RNA in situ); (TS26, RNA in situ)
- Arhgap24: (TS26, RNA in situ); (TS28, RNA in situ)
- Adgrg1: (TS28, RNA in situ); (TS26, RNA in situ)
- Gcnt1: (TS28, RNA in situ); (TS23, RNA in situ); 1 more
- Ezr: (TS28, RNA in situ); (TS26, RNA in situ)
- Aqp2: (TS25, immunohistochemistry) PMID:19367412; (TS28, immunohistochemistry) PMID:23862974; 6 more
- Cdh1: (TS26, RNA in situ)
- Efemp2: (TS28, knock-in reporter)
- Azgp1: (TS28, RNA in situ)
- Prss12: (TS28, knock-in reporter)
- Nphs2: (TS28, western) PMID:16177003
- Grb7 (growth factor receptor bound protein 7): (TS28, RT-PCR) PMID:9815134
- Thbs2: (TS24, RNA in situ) PMID:8400410
- 4833412E19Rik: (TS23, RNA in situ)
- Bsnd: (TS28, RNA in situ) PMID:11687798; (TS28, RNA in situ); 1 more
- Cfh: (TS26, RNA in situ); (TS28, RNA in situ)
- Tshz3: (TS24, RNA in situ) PMID:39420202; (TS26, RNA in situ) PMID:39420202; 2 more
- Ccdc198: (TS26, RNA in situ)
- S1pr3: (TS23, RNA in situ)
- Pdgfa: (TS28, knock-in reporter) PMID:25166724; (TS22, knock-in reporter) PMID:25166724
- Kcnd2: (TS26, RNA in situ)
- Ldha: (TS28, RNA in situ); (TS26, RNA in situ)
- Cxxc4: (TS26, RNA in situ)
- Dcdc2a: (TS26, RNA in situ)
- Glmp: (TS28, northern) PMID:11444019
- Dact1: (TS23, RNA in situ)
- Clu: (TS26, RNA in situ)
- Cldn19: (TS26, RNA in situ)
- Rbm47: (TS26, RNA in situ); (TS28, RNA in situ)
- Hdc: (TS23, RNA in situ)
- Gucy1a1: (TS26, RNA in situ)
- Aqp8: (TS28, RT-PCR) PMID:9388476
- Adgre5: (TS28, knock-in reporter)
- Thy1: (TS24, RNA in situ) PMID:15226823
- Slc14a1: (TS28, RNA in situ); (TS26, RNA in situ)
- Slc25a30: (TS26, RNA in situ); (TS28, RNA in situ)
- Myh11: (TS23, RNA in situ)
- Pdha1: (TS28, RNA in situ); (TS26, RNA in situ)
- Gsta4: (TS26, RNA in situ)
- Bicc1: (TS28, immunohistochemistry) PMID:24594709
- Fxyd2: (TS28, RT-PCR) PMID:11526196; (TS28, RNA in situ)
- Gaa: (TS28, RNA in situ) PMID:10233847
- Npy2r: (TS23, RNA in situ)
- Mllt6: (TS25, RNA in situ) PMID:21170927
- Fzd8 (frizzled class receptor 8): (TS28, knock-in reporter)
- Mdk: (TS26, RNA in situ)
- Slc4a11: (TS28, RNA in situ); (TS26, RNA in situ)
- Casp4: (TS23, RNA in situ)
- Mdh1 (malate dehydrogenase 1, NAD (soluble)): (TS26, RNA in situ); (TS28, RNA in situ)
- Pecam1: (TS28, RNA in situ); (TS26, RNA in situ)
- Slc12a2: (TS27, RNA in situ) PMID:16814616
- Cpt1a: (TS26, RNA in situ)
- Dcn: (TS26, RNA in situ); (TS28, RNA in situ)
- Adamts4: (TS27, immunohistochemistry) PMID:21584905; (TS28, immunohistochemistry) PMID:21584905
- Plekha5 (pleckstrin homology domain containing A5): (TS26, RNA in situ)
- Prr5l: (TS26, RNA in situ)
- Ndel1: (TS28, RNA in situ)
- Ptgs2: (TS23, RNA in situ) PMID:39639083
- Cycs: (TS26, RNA in situ); (TS28, RNA in situ)
- Fgfr2: (TS26, RNA in situ); (TS28, immunohistochemistry) PMID:23862974
- Fzd10: (TS28, knock-in reporter)
- Pepd: (TS28, RNA in situ)
- Gad1: (TS28, RNA in situ)
- Col5a2: (TS23, RNA in situ)
- Cideb: (TS23, RNA in situ)
- Slco4c1: (TS28, RNA in situ); (TS23, RNA in situ)
- Adh1: (TS28, RNA in situ)
- Adamts1: (TS26, RNA in situ)
- Dll1 (delta like canonical Notch ligand 1): (TS27, RNA in situ); (TS28, RNA in situ)
- Nampt: (TS23, RNA in situ)
- Wnt11: (TS26, RNA in situ); (TS27, RNA in situ)
- P3h3: (TS21, RNA in situ) PMID:18798549
- Slc19a1 (solute carrier family 19 (folate transporter), member 1): (TS26, RNA in situ); (TS28, RNA in situ)
- Entpd5 (ectonucleoside triphosphate diphosphohydrolase 5): (TS28, RNA in situ)
- Ugt2b34: (TS26, RNA in situ); (TS28, RNA in situ)
- Serpina10: (TS23, RNA in situ)
- Aqp1: (TS23, immunohistochemistry); (TS23, immunohistochemistry) PMID:39137214; 9 more
- Slc22a12: (TS28, RNA in situ); (TS26, RNA in situ)
- Dnm3os: (TS23, RNA in situ)
- Pla2g4a: (TS26, RNA in situ)
- 0610005C13Rik: (TS23, RNA in situ); (TS28, RNA in situ); 1 more
- Irx1 (Iroquois homeobox 1): (TS23, RNA in situ)
- Tpi1: (TS26, RNA in situ); (TS28, RNA in situ)
- Actc1: (TS28, RNA in situ); (TS26, RNA in situ)
- Itga7: (TS28, RNA in situ)
- Gtf2ird1 (general transcription factor II I repeat domain-containing 1): (TS28, knock-in reporter) PMID:17239664
- Zeb2: (TS26, RNA in situ)
- Gata2: (TS28, RNA in situ); (TS26, RNA in situ)
- Slc22a2: (TS28, RNA in situ)
- Nr1h4: (TS28, RNA in situ); (TS23, RNA in situ)
- Igsf5: (TS26, RNA in situ)
- Gprc5c: (TS26, RNA in situ); (TS28, RNA in situ)
- Afp: (TS26, RNA in situ)
- Ngfr: (TS28, immunohistochemistry) PMID:32988586
- Wfdc2: (TS23, RNA in situ)
- Rassf9: (TS26, RNA in situ)
- Sfi1: (TS26, RNA in situ)
- B4galt6: (TS28, RNA in situ); (TS26, RNA in situ)
- Pax8: (TS28, RNA in situ); (TS23, RNA in situ)
- Gulp1: (TS23, RNA in situ)
- App: (TS26, RNA in situ)
- Tmem72: (TS23, RNA in situ)
- Fabp3: (TS28, RNA in situ); (TS26, RNA in situ)
- Coxfa4: (TS28, RNA in situ); (TS26, RNA in situ)
- Dnajc22: (TS28, RNA in situ)
- Fbp1: (TS28, RNA in situ)
- Slc9a3: (TS26, RNA in situ); (TS28, RNA in situ)
- Myo15b: (TS23, RNA in situ)
- Tgm5: (TS23, RNA in situ)
- Got2: (TS26, RNA in situ)
- Gpd1: (TS23, RNA in situ)
- Ass1: (TS28, RNA in situ)
- Pdgfra: (TS26, RNA in situ); (TS23, RNA in situ)
- Vav3: (TS28, RNA in situ); (TS26, RNA in situ)
- Lama1: (TS26, RNA in situ); (TS27, immunohistochemistry) PMID:19651211
- Grk5: (TS28, knock-in reporter)
- Pkd1: (TS25, RNA in situ) PMID:10213389
- Cldn6: (TS28, RNA in situ); (TS23, RNA in situ)
- Vim: (TS26, RNA in situ); (TS28, RNA in situ)
- Slc6a19: (TS28, RNA in situ)
- Aldh1l1: (TS23, RNA in situ); (TS28, RNA in situ)
- Spp1: (TS23, RNA in situ); (TS28, RNA in situ); 1 more
- Cdh6: (TS23, RNA in situ); (TS26, RNA in situ)
- Zfp536: (TS26, RNA in situ)
- Sort1: (TS26, RNA in situ)
- Slc7a8 (solute carrier family 7 (cationic amino acid transporter, y+ system), member 8): (TS28, knock-in reporter)
- Gpi1: (TS28, RNA in situ); (TS26, RNA in situ)
- Slc16a12: (TS26, RNA in situ)
- Steap2: (TS26, RNA in situ)
- Calm2: (TS28, RNA in situ)
- Slc17a3: (TS28, RNA in situ)
- Klhdc8a: (TS28, RNA in situ)
- Eps8l2: (TS26, RNA in situ)
- Rarb: (TS28, RNA in situ)
- Twsg1: (TS28, RNA in situ) PMID:11420619
- Ttr: (TS23, RNA in situ); (TS28, RNA in situ)
- Col6a3: (TS23, RNA in situ)
- Hnf1b: (TS23, RNA in situ)
- Acox2: (TS28, RNA in situ)
- Cldn8: (TS28, RNA in situ); (TS23, RNA in situ); 1 more
- Cgref1 (cell growth regulator with EF hand domain 1): (TS28, RNA in situ); (TS23, RNA in situ)
- Slc18a1 (solute carrier family 18 (vesicular monoamine), member 1): (TS28, RNA in situ)
- Ap1m2: (TS28, RNA in situ); (TS26, RNA in situ)
- Nfs1 (nitrogen fixation gene 1 (S. cerevisiae)): (TS23, RNA in situ)
- Aldob: (TS28, RNA in situ); (TS26, RNA in situ)
- Plat: (TS26, RNA in situ); (TS28, RNA in situ)
- Esrrg (estrogen-related receptor gamma): (TS28, knock-in reporter)
- Mgst1: (TS26, RNA in situ)
- Aqp3: (TS28, RNA in situ)
- Rcc1: (TS26, RNA in situ); (TS28, RNA in situ)
- Mki67: (TS25, immunohistochemistry) PMID:30189195
- Sigirr: (TS23, RNA in situ)
- Aldh7a1 (aldehyde dehydrogenase family 7, member A1): (TS26, RNA in situ)
- Cd24a: (TS23, RNA in situ)
- C1qbp (complement component 1, q subcomponent binding protein): (TS23, RNA in situ); (TS28, RNA in situ)
- Slc6a13: (TS23, RNA in situ); (TS28, RNA in situ); 1 more
- Emx2: (TS23, RNA in situ)
- Negr1: (TS26, RNA in situ); (TS28, RNA in situ)
- Gria1: (TS23, RNA in situ) PMID:39639083
- Slc35a3: (TS26, RNA in situ); (TS28, RNA in situ)
- Adgra3: (TS26, RNA in situ)
- Cyp4a12b: (TS28, RNA in situ)
- Wnt7b (WNT family member 7B): (TS23, RNA in situ)
- Muc20: (TS28, RNA in situ); (TS26, RNA in situ)
- Gria4: (TS23, RNA in situ)
- Npnt: (TS23, RNA in situ)
- Slc23a1: (TS23, RNA in situ); (TS28, RNA in situ)
- Rras: (TS28, immunohistochemistry) PMID:16467383
- Eya4: (TS23, RNA in situ)
- Map3k7: (TS26, RNA in situ)
- Rem1: (TS23, RNA in situ)
- Acsm1: (TS28, RNA in situ)
- Stc1: (TS26, RNA in situ)
- Tinag: (TS26, RNA in situ); (TS28, RNA in situ)
- Cacna1c: (TS28, knock-in reporter)
- Cyp2j6: (TS28, RNA in situ)
- Gsta1: (TS28, RNA in situ); (TS27, RNA in situ)
- Ppp1r3c: (TS23, RNA in situ)
- Meis1: (TS23, RNA in situ)
- Atp11a: (TS25, RNA in situ) PMID:11015572
- Slit2: (TS26, RNA in situ)
- Aldh1a3: (TS28, RNA in situ) PMID:11744377; (TS28, RNA in situ)
- Ly6a: (TS28, RNA in situ); (TS26, RNA in situ); 1 more
- Slc3a1: (TS26, RNA in situ); (TS28, RNA in situ)
- Tfap2b: (TS23, RNA in situ)
- Sema3a: (TS26, RNA in situ)
- Aadat (aminoadipate aminotransferase): (TS26, RNA in situ); (TS28, RNA in situ)
- Rarres2: (TS23, RNA in situ)
- Lamc1: (TS26, RNA in situ)
- Mtcl1: (TS28, RNA in situ)
- Depp1: (TS26, RNA in situ)
- Prokr1: (TS28, RNA in situ)
- Slc5a1: (TS26, RNA in situ); (TS24, immunohistochemistry) PMID:10997927; 2 more
- Slc6a20b: (TS28, RNA in situ)
- Pcdh1: (TS28, RNA in situ) PMID:18729229
- S100a10: (TS26, RNA in situ)
- Maz (MYC-associated zinc finger protein (purine-binding transcription factor)): (TS22, RNA in situ) PMID:29432158
- Bmp4: (TS27, RNA in situ) PMID:12399320; (TS26, RNA in situ)
- Gcsh: (TS26, RNA in situ)
- 9230104K21Rik: (TS23, RNA in situ)
- Tgfbr1: (TS28, knock-in reporter)
- Cxcl12: (TS28, RNA in situ); (TS26, RNA in situ)
- Pipox: (TS23, RNA in situ); (TS28, RNA in situ)
- Bcl6b: (TS23, RNA in situ)
- Miox: (TS27, immunohistochemistry) PMID:11880337; (TS25, immunohistochemistry) PMID:11880337; 1 more
- Enpp2: (TS28, RNA in situ); (TS26, RNA in situ)
- Eci2 (enoyl-Coenzyme A delta isomerase 2): (TS28, RNA in situ)
- Adamts5: (TS23, RNA in situ); (TS28, knock-in reporter)
- Nup210: (TS25, immunohistochemistry) PMID:14697343
- Aard (alanine and arginine rich domain containing protein): (TS28, RNA in situ)
- Tgfb2: (TS23, RNA in situ)
- Myct1: (TS23, RNA in situ)
- Ms4a6b: (TS23, RNA in situ)
- Ugt1a10: (TS26, RNA in situ)
- Umod: (TS28, immunohistochemistry); (TS23, RNA in situ); 2 more
- Slc22a6: (TS28, RNA in situ)
- Adk: (TS26, RNA in situ)
- Cldn1: (TS26, RNA in situ)
- Dstyk: (TS26, immunohistochemistry) PMID:23862974; (TS28, immunohistochemistry) PMID:23862974
- Slc22a19: (TS26, RNA in situ); (TS28, RNA in situ)
- Plekha1: (TS28, RNA in situ); (TS26, RNA in situ)
- Anxa11: (TS26, RNA in situ); (TS28, RNA in situ)
- Fzd1: (TS28, knock-in reporter)
- Ptch2: (TS28, knock-in reporter)
- Elavl1: (TS23, RNA in situ)
- Ugt1a6b: (TS28, RNA in situ); (TS26, RNA in situ)
- Btg2: (TS28, RNA in situ) PMID:18195048
- Ccnd1: (TS23, RNA in situ); (TS26, RNA in situ); 1 more
- Atp6v1e1: (TS28, RNA in situ); (TS26, RNA in situ); 1 more
- Rhbg: (TS28, RNA in situ)
- Napsa (napsin A aspartic peptidase): (TS23, RNA in situ); (TS28, RNA in situ)
- Igf1: (TS23, RNA in situ)
- Kank1: (TS28, RNA in situ); (TS26, RNA in situ)
- Phpt1: (TS28, immunohistochemistry) PMID:19396692
- C1qtnf3: (TS28, RNA in situ)
- Sema6c (sema domain, transmembrane domain (TM), and cytoplasmic domain, (semaphorin) 6C): (TS28, knock-in reporter)
- Lamb1: (TS26, RNA in situ); (TS28, RNA in situ)
- Mal: (TS26, RNA in situ); (TS28, RNA in situ)
- Atp1b1: (TS28, RNA in situ); (TS26, RNA in situ)
- Atp6v0a4: (TS28, western) PMID:16177003; (TS28, western) PMID:11498539
- Retreg1: (TS26, RNA in situ)
- Mt1: (TS26, RNA in situ); (TS28, RNA in situ)
- Glul: (TS26, RNA in situ); (TS28, RNA in situ)
- Tgfb1i1: (TS23, RNA in situ)
- Hnf4a: (TS23, RNA in situ)
- Tmod3: (TS26, RNA in situ)
- C2: (TS23, RNA in situ)
- Clrn3: (TS28, RNA in situ); (TS26, RNA in situ)
- Gsn: (TS28, RNA in situ)
- Pou3f3: (TS23, RNA in situ)
- Mfap4: (TS23, RNA in situ)
- Prnp: (TS28, RNA in situ)
- Pgf (placental growth factor): (TS23, RNA in situ)
- Tgfbi: (TS23, RNA in situ)
- Rgs11: (TS23, RNA in situ)
- Lyplal1: (TS28, RNA in situ)
- Cd83: (TS28, RNA in situ)
- Sema5a: (TS26, RNA in situ); (TS28, knock-in reporter); 1 more
- Nr3c1: (TS28, RT-PCR) PMID:30698747
- Aadac: (TS26, RNA in situ); (TS28, RNA in situ); 1 more
- Mmp2: (TS28, RNA in situ) PMID:1373140
- Folr1: (TS28, RNA in situ); (TS26, RNA in situ)
- Vwa2: (TS27, immunohistochemistry) PMID:19651211
- Gas5: (TS26, RNA in situ)
- Uqcrc1: (TS26, RNA in situ); (TS28, RNA in situ)
- Lyve1 (lymphatic vessel endothelial hyaluronan receptor 1): (TS21, immunohistochemistry) PMID:21181199
- Vcan: (TS23, RNA in situ)
- Khsrp: (TS23, RNA in situ)
- Shh: (TS23, RNA in situ)
- Clcn5: (TS26, RNA in situ)
- Papss2: (TS23, RNA in situ)
- Lhx1: (TS23, RNA in situ)
- Pter: (TS28, RNA in situ); (TS23, RNA in situ)
- Alx1: (TS23, RNA in situ)
- Gas6: (TS23, RNA in situ)
- Mif: (TS26, RNA in situ)
- Ctnna1: (TS26, RNA in situ); (TS28, RNA in situ)
- Myc: (TS23, RNA in situ)
- Sord: (TS28, RNA in situ)
- Reln: (TS23, RNA in situ)
- Lgals1: (TS23, RNA in situ)
- Nts: (TS23, RNA in situ)
- Acsl1: (TS28, RNA in situ)
- Jag1: (TS23, RNA in situ)
- Apom: (TS28, RNA in situ)
- Mapkapk2: (TS28, knock-in reporter)
- Wnt9b: (TS23, RNA in situ); (TS25, RNA in situ); 2 more
- L1cam: (TS28, RNA in situ)
- Ace: (TS28, RNA in situ)
- Hand1: (TS23, RNA in situ)
- Tpm2: (TS23, RNA in situ)
- Gabbr1: (TS28, knock-in reporter)
- Niban1: (TS23, RNA in situ)
- Nebl: (TS23, RNA in situ)
- Arglu1: (TS28, RT-PCR) PMID:30698747
- Hpn: (TS28, RNA in situ) PMID:12744720
- Anp32b: (TS26, RNA in situ)
- Dlst: (TS28, RNA in situ); (TS26, RNA in situ)
- Rnf186: (TS23, RNA in situ)
- Slc12a8: (TS28, RNA in situ)
- Gsdmc: (TS23, RNA in situ)
- Sncaip: (TS23, RNA in situ)
- Acadm: (TS28, RNA in situ); (TS26, RNA in situ)
- Slc8a1: (TS26, RNA in situ); (TS28, RNA in situ)
- Fbp2: (TS23, RNA in situ)
- Slc16a10: (TS28, RNA in situ)
- Tmem176a: (TS28, RNA in situ); (TS26, RNA in situ)
- Slc25a5: (TS26, RNA in situ); (TS28, RNA in situ)
- Ugt2b37: (TS28, RNA in situ)
- Ptger1: (TS28, knock-in reporter)
- Ppm1f: (TS28, knock-in reporter)
- Sostdc1: (TS26, RNA in situ)
- Sult1d1: (TS23, RNA in situ)
- Kcnj16: (TS26, RNA in situ)
- Ppm1g: (TS28, knock-in reporter)
- Kcnj15: (TS26, RNA in situ); (TS28, RNA in situ)
- Slc40a1: (TS28, knock-in reporter)
- Ccnd2 (cyclin D2): (TS26, RNA in situ)
- Slc7a13: (TS28, RNA in situ); (TS26, RNA in situ)
- Foxi1: (TS28, RNA in situ); (TS23, RNA in situ); 1 more
- Cyp4a10: (TS23, RNA in situ)
- Myo9a: (TS24, RNA in situ) PMID:10409426
- Dll4: (TS28, knock-in reporter) PMID:15923152
- Anpep: (TS26, RNA in situ); (TS28, RNA in situ)

Further genes annotated to more specific terms (188):
Vegfa, Afap1l2, Bmp7, Trp53, Idh3a, Bop1, Mtss1, Efnb2, Cited2, Hmgb1, Kpna2, Pkhd1, Sox12, Mta1, Gpx3, Stxbp2, Arfgap2, Otub1, Rmp64, Chrm3, Slc35b1, Dkk1, Fhl1, Aldh1a1, Aebp1,
Smad9, Rsf1, Chrdl1, Sox4, Ptpn1, Zbtb43, Gprc5a, Rnf146, Arnt2, Tacc3, Bmp2, Lama2, Klhl4, Tead2, Stx2, Uchl1, Tcf7, Hmgb2, Trim2, Slc22a22, Plxnb1, Sgk1, Tfdp1, Cldn4, Trim44,
Spint2, Mdm2, Csnk1a1, Ca15, Oxsr1, Ptpn11, Vezf1, Podxl, Pip4k2a, Slc23a2, Pdgfrb, Gcm1, Cd34, Agtr2, Elk4, Gabrp, Tpcn2, Cttn, Foxj2, Cdhr1, Aff1, Thbd, Rab17, Rad18, Hmga1,
Epas1, Timm8b, Gata3, Psca, Sox11, Smad7, Smarce1, Cux2, Fblim1, Fstl1, Postn, Prdx5, Timp2, Tns1, Hes5, Agt, Smad2, Smad3, Anapc11, Hmox2, Pja1, Cyp2j5, Ihh, Klhl21, Cep164,
Ilk, Nanog, Rnf43, Slc13a1, Gart, Sned1, Ctsb, Col16a1, Slc2a5, Ift88, Smad5, Mmp14, Klf3, Arf6, Neurod4, Upk1b, Traf7, Tead1, Ncoa3, Slc2a4, Insrr, Plagl2, Pde11a, Gng2, Hmga1b,
Adgrg6, Ptger2, Col1a2, Rorc, Angpt1, Dspp, Tff3, Aggf1, Smarca5, Vldlr, Tmprss13, Exosc7, Nr3c2, Ptger3, Rela, Iws1, Pole3, Mafb, Cux1, Rgs2, Klf9, Cpt1c, Esm1, Sdk2, Sfrp1,
Lsr, Zfp91, Txnl1, Tfe3, Csf1r, Dmbt1, Dag1, Smad1, Ncoa1, Slc12a3, Preb, Upk3b, Nfkb2, Ptger4, Sdk1, E2f1, Bcs1l, Foxd1, Tbc1d1, Sst, Fut4, Slc22a8, Tcf7l1, Fhod3, Adamtsl5,
Ing4, Pde3a, Sap18, Hoxb6, Dixdc1, Itgb5, Tesc, Dach2, Hmox1, Dip2a, Psap, Id4, Zbtb7a
